# rod spherule

Organism: Macaca mulatta
Source: Gene Ontology annotations
Aspect: cellular component
Evidence codes: IEA electronic annotation

A specialized neuron projection which is the site of synaptic transmission produced by retinal rod cells. Rod spherules are small round enlargements of the axon (3-5 micrometers diameter) or even extensions of the cell body.

Genes annotated directly (1):
- MPP4 (MAGUK p55 scaffold protein 4): located in, IEA

Identifier: GO:0044317
Synonyms: rod cell spherule; rod photoreceptor spherule
Parent terms: is a neuron projection
